Gene list: GOBP_PROTECTION_FROM_NON_HOMOLOGOUS_END_JOINING_AT_TELOMERE
Species: Mus musculus
Database: MSigDB 2026.2.Mm, GO biological process
Description: protection from non-homologous end joining at telomere
Exact source: GO:0031848

Members (9):
Acd, Cdk2, Dclre1b, Ercc1, Ercc4, Nbn, Pot1b, Terf2, Terf2ip
